Relations of Homo sapiens NFE2L1 in curated interaction databases, through Pathway Commons

NFE2L1 interacts with APEX1 (BioGRID) [PMID 28986522]; ATF4 (BIND/IntAct/HPRD) [PMID 11025215, 12805554, 20102225]; ATF5 (IntAct) [PMID 35044719]; ATF7 (IntAct) [PMID 20102225]; BACH2 (IntAct/BioGRID) [PMID 23661758]; BATF (IntAct) [PMID 20102225]; BRD9 (IntAct/BioGRID) [PMID 26496610]; BTRC (BioGRID) [PMID 25900982, 29941490]; C1orf54 (BioGRID) [PMID 33961781]; C8orf33 (IntAct/BioGRID) [PMID 26496610]; CAPN1 (BIND/BioGRID/HPRD) [PMID 12358155]; CD6 (IntAct/BioGRID) [PMID 21988832]; CEP63 (IntAct) [PMID 31413325]; CREB5 (BIND) [PMID 12805554]; CREBZF (BIND/IntAct/BioGRID) [PMID 12805554, 20102225, 23661758]; FBXO38 (BioGRID) [PMID 30804394]; FBXW11 (BioGRID) [PMID 25515538]; FBXW7 (BioGRID) [PMID 21953459, 23623971]; FMR1 (IntAct) [PMID 31413325]; FOS (IntAct) [PMID 20102225]; GATAD1 (BioGRID) [PMID 26841866]; GSK3B (BioGRID) [PMID 23623971]; HCFC1 (IntAct/BioGRID) [PMID 20211142, 29941490]; HNF4A (BIND) [PMID 14988562]; HNRNPH1 (BioGRID) [PMID 26760575].
NFE2L1 interacts with JUN (BioGRID/HPRD) [PMID 9872330]; JUNB (HPRD) [PMID 9872330]; JUND (HPRD) [PMID 9872330]; KEAP1 (IntAct/BioGRID) [PMID 16687406, 21262351, 21988832, 29255090, 30126895, 35044719 and 1 more]; KLHL24 (IntAct) [PMID 35044719]; KRT27 (BioGRID) [PMID 33961781]; MAFB (BIND/IntAct) [PMID 12805554, 20102225]; MAFF (IntAct/BioGRID/HPRD) [PMID 8932385, 23661758, 26186194, 28514442, 33961781]; MAFG (BIND/IntAct/BioGRID/HPRD) [PMID 8932385, 12805554, 20102225, 23661758, 31467278]; MAFK (BIND/BioGRID/HPRD) [PMID 12805554, 33961781]; MYC (BioGRID) [PMID 30415952]; NCF1 (BioGRID) [PMID 36163178]; NFE2 (IntAct) [PMID 20102225]; NFE2L3 (IntAct/BioGRID) [PMID 23661758]; NRF1 (BioGRID) [PMID 33933455]; OGT (BioGRID) [PMID 29941490]; PAK1 (IntAct) [PMID 35044719]; PAK2 (IntAct) [PMID 35044719]; PARVA (IntAct/BioGRID) [PMID 27107012]; PHF12 (BioGRID) [PMID 26841866]; PLEC (IntAct) [PMID 35044719]; PPARGC1A (BioGRID) [PMID 36163178]; PTTG1 (IntAct) [PMID 35044719]; RIGI (BioGRID) [PMID 32513696]; RUSC2 (IntAct/BioGRID) [PMID 26496610].
NFE2L1 interacts with TRERF1 (IntAct) [PMID 35044719]; TULP3 (IntAct/BioGRID) [PMID 23414517]; USP15 (BioGRID) [PMID 27416755]; USP19 (BioGRID) [PMID 35613680]; USP7 (BioGRID) [PMID 33933455]; WDFY3 (IntAct/BioGRID) [PMID 26496610].
NFE2L1 is in a complex with EGLN2 (CORUM) [PMID 26492917]; PPARGC1A (CORUM) [PMID 26492917].